Organism: Rattus norvegicus
Source: miEAA, GO Annotations indirect mature

microRNAs (3):
- rno-let-7a-5p
- rno-miR-21-5p
- rno-miR-124-3p

microRNA set: Rac protein signal transduction (GO:0016601)
